borate efflux transmembrane transporter activity
Macaca mulatta, Gene Ontology annotations

Enables the transfer of borate from the inside of the cell to the outside of the cell across a membrane.

Identifier: GO:0080139
Parent terms: is a efflux transmembrane transporter activity
Aspect: molecular function
Evidence codes: IEA electronic annotation

Genes annotated directly (1):
- SLC4A11 (solute carrier family 4 member 11): enables, IEA
